Disease: Factor VIII Deficiency, Acquired
Species: Homo sapiens
Database: Rat Genome Database disease ontology annotations
Identifier: DOID:9006035
Synonyms: factor 8 deficiency, acquired; hemophilia A, acquired
Parent terms: is a factor VIII deficiency
Evidence codes: EXP inferred from experiment

Genes annotated directly (1):
- F8 (coagulation factor VIII): EXP from CTD PMID:11886462
